# Regulation of Anatomical Structure Morphogenesis (GO:0022603)

Organism: Homo sapiens
Source: Enrichr library GO Biological Process 2026
Set type: genes annotated to a Gene Ontology biological process
Resource: http://www.geneontology.org/

Genes (111):
- ABI2 (abl interactor 2)
- ABI3 (ABI family member 3)
- ADGRA2 (adhesion G protein-coupled receptor A2)
- ADGRB3 (adhesion G protein-coupled receptor B3)
- ARC (activity regulated cytoskeleton associated protein)
- ARHGAP32 (Rho GTPase activating protein 32)
- ARHGAP33 (Rho GTPase activating protein 33)
- ARHGAP35 (Rho GTPase activating protein 35)
- ARHGAP44 (Rho GTPase activating protein 44)
- BCL6 (BCL6 transcription repressor)
- BCL9L (BCL9 like)
- BMPER (BMP binding endothelial regulator)
- BRSK1 (BR serine/threonine kinase 1)
- BRSK2 (BR serine/threonine kinase 2)
- CCM2 (CCM2 scaffold protein)
- CDK5 (cyclin dependent kinase 5)
- CDK5R1 (cyclin dependent kinase 5 regulatory subunit 1)
- CDX1 (caudal type homeobox 1)
- CDX2 (caudal type homeobox 2)
- CEACAM1 (CEA cell adhesion molecule 1)
- CFL1 (cofilin 1)
- CHN1 (chimerin 1)
- CHRNA3 (cholinergic receptor nicotinic alpha 3 subunit)
- CHRNB2 (cholinergic receptor nicotinic beta 2 subunit)
- CLDN3 (claudin 3)
- CLDN4 (claudin 4)
- CRB2 (crumbs cell polarity complex component 2)
- CTNNB1 (catenin beta 1)
- CXCL13 (C-X-C motif chemokine ligand 13)
- CYRIB (CYFIP related Rac1 interactor B)
- DLL1 (delta like canonical Notch ligand 1)
- EFHC2 (EF-hand domain containing 2)
- EFNA5 (ephrin A5)
- EGLN1 (egl-9 family hypoxia inducible factor 1)
- EMP2 (epithelial membrane protein 2)
- EPHA2 (EPH receptor A2)
- EPHA4 (EPH receptor A4)
- EPHB3 (EPH receptor B3)
- ERBB2 (erb-b2 receptor tyrosine kinase 2)
- ETS1 (ETS proto-oncogene 1, transcription factor)
- FERMT2 (FERM domain containing kindlin 2)
- FGF2 (fibroblast growth factor 2)
- FGFR2 (fibroblast growth factor receptor 2)
- FLT4 (fms related receptor tyrosine kinase 4)
- GDNF (glial cell derived neurotrophic factor)
- GPNMB (glycoprotein nmb)
- GSK3B (glycogen synthase kinase 3 beta)
- HECW1 (HECT, C2 and WW domain containing E3 ubiquitin protein ligase 1)
- HECW2 (HECT, C2 and WW domain containing E3 ubiquitin protein ligase 2)
- HMOX1 (heme oxygenase 1)
- IL6 (interleukin 6)
- INF2 (inverted formin 2)
- KCTD12 (potassium channel tetramerization domain containing 12)
- KIF13B (kinesin family member 13B)
- KIF1A (kinesin family member 1A)
- KNDC1 (kinase non-catalytic C-lobe domain containing 1)
- KRIT1 (KRIT1 ankyrin repeat containing)
- KRT1 (keratin 1)
- LEP (leptin)
- LFNG (LFNG O-fucosylpeptide 3-beta-N-acetylglucosaminyltransferase)
- LRRC4C (leucine rich repeat containing 4C)
- LRRK2 (leucine rich repeat kinase 2)
- LZTS1 (leucine zipper tumor suppressor 1)
- LZTS3 (leucine zipper tumor suppressor family member 3)
- MAPT (microtubule associated protein tau)
- MARCHF5 (membrane associated ring-CH-type finger 5)
- MARK2 (microtubule affinity regulating kinase 2)
- MEF2C (myocyte enhancer factor 2C)
- MTCH2 (mitochondrial carrier 2)
- MYO19 (myosin XIX)
- NEDD4 (NEDD4 E3 ubiquitin protein ligase)
- NEDD4L (NEDD4 like E3 ubiquitin protein ligase)
- NF1 (neurofibromin 1)
- NSMF (NMDA receptor synaptonuclear signaling and neuronal migration factor)
- OR10J5 (olfactory receptor family 10 subfamily J member 5)
- PAK1 (p21 (RAC1) activated kinase 1)
- PAK2 (p21 (RAC1) activated kinase 2)
- PAK3 (p21 (RAC1) activated kinase 3)
- PDCD10 (programmed cell death 10)
- PDE3B (phosphodiesterase 3B)
- PDLIM5 (PDZ and LIM domain 5)
- PID1 (phosphotyrosine interaction domain containing 1)
- PIK3CG (phosphatidylinositol-4,5-bisphosphate 3-kinase catalytic subunit gamma)
- PLXND1 (plexin D1)
- POGLUT1 (protein O-glucosyltransferase 1)
- PPFIA2 (PPFI scaffold protein A2)
- RAP2A (RAP2A, member of RAS oncogene family)
- RAPGEF3 (Rap guanine nucleotide exchange factor 3)
- RC3H1 (ring finger and CCCH-type domains 1)
- RNH1 (ribonuclease/angiogenin inhibitor 1)
- RUFY3 (RUN and FYVE domain containing 3)
- SARM1 (sterile alpha and TIR motif containing 1)
- SDC2 (syndecan 2)
- SEMA4D (semaphorin 4D)
- SFRP1 (secreted frizzled related protein 1)
- SHANK3 (SH3 and multiple ankyrin repeat domains 3)
- SIPA1L1 (signal induced proliferation associated 1 like 1)
- SP100 (SP100 nuclear body protein)
- SPARC (secreted protein acidic and cysteine rich)
- SRCIN1 (SRC kinase signaling inhibitor 1)
- STAT2 (signal transducer and activator of transcription 2)
- TANC2 (tetratricopeptide repeat, ankyrin repeat and coiled-coil containing 2)
- TBX1 (T-box transcription factor 1)
- TGFB1 (transforming growth factor beta 1)
- TNFAIP3 (TNF alpha induced protein 3)
- TNIK (TRAF2 and NCK interacting kinase)
- TSPAN12 (tetraspanin 12)
- VASH1 (vasohibin 1)
- VASH2 (vasohibin 2)
- WARS1 (tryptophanyl-tRNA synthetase 1)
- ZDHHC15 (zDHHC palmitoyltransferase 15)
